Organism: Saccharomyces cerevisiae S288C
Source: Saccharomyces Genome Database phenotype annotations

Genes whose perturbation gives this phenotype (1):
- HIT1 (Hit1p): reduction of function, classical genetics, elevated (37°C) PMID:35843310

Phenotype: temperature sensitive growth: decreased rate
Sensitivity to temperatures that are higher or lower than optimal growth temperature.
